AMP metabolic process
Rattus norvegicus, Gene Ontology annotations

The chemical reactions and pathways involving AMP, adenosine monophosphate.

Identifier: GO:0046033
Synonyms: AMP metabolism
Parent terms: is a purine ribonucleotide metabolic process; is a purine ribonucleoside monophosphate metabolic process
Child terms with annotated genes: AMP biosynthetic process (17); AMP catabolic process (8); AMP phosphorylation (1)
Aspect: biological process
Evidence codes: IBA biological aspect of ancestor; IDA direct assay; IEA electronic annotation; ISO sequence orthology

Genes annotated directly (7):
- Ak1 (adenylate kinase 1): involved in, IDA PMID:19049516; IEA
- Ak2 (adenylate kinase 2): involved in, IDA PMID:5010295; IEA
- Ak3 (adenylate kinase 3): involved in, IBA; IEA; ISO
- Ak4 (adenylate kinase 4): involved in, IBA; IEA; ISO
- Ampd1 (adenosine monophosphate deaminase 1): involved in, IBA
- Ampd2 (adenosine monophosphate deaminase 2): involved in, IBA; ISO
- Ampd3 (adenosine monophosphate deaminase 3): acts upstream of or within, ISO | involved in, IBA; ISO

Further genes annotated to more specific terms (23):
- Ada (adenosine deaminase)
- Adk (adenosine kinase)
- Adsl (adenylosuccinate lyase)
- Adss1 (adenylosuccinate synthase 1)
- Adss2 (adenylosuccinate synthase 2)
- Aprt (adenine phosphoribosyl transferase)
- Atic (5-aminoimidazole-4-carboxamide ribonucleotide formyltransferase/IMP cyclohydrolase)
- Gart (phosphoribosylglycinamide formyltransferase, phosphoribosylglycinamide synthetase, phosphoribosylaminoimidazole synthetase)
- Hprt1 (hypoxanthine phosphoribosyltransferase 1)
- Nt5c1a (5'-nucleotidase, cytosolic IA)
- Nt5c1b (5'-nucleotidase, cytosolic IB)
- Nt5e (5' nucleotidase, ecto)
- Nudt2 (nudix hydrolase 2)
- Paics (phosphoribosylaminoimidazole carboxylase and phosphoribosylaminoimidazolesuccinocarboxamide synthase)
- Pfas (phosphoribosylformylglycinamidine synthase)
- Ppat (phosphoribosyl pyrophosphate amidotransferase)
- Prps1 (phosphoribosyl pyrophosphate synthetase 1)
- Prps1l1 (phosphoribosyl pyrophosphate synthetase 1-like 1)
- Prps1l3 (phosphoribosyl pyrophosphate synthetase 1-like 3)
- Prps2 (phosphoribosyl pyrophosphate synthetase 2)
- Urad (ureidoimidazoline (2-oxo-4-hydroxy-4-carboxy-5-) decarboxylase)
- Urah (urate (5-hydroxyiso-) hydrolase)
- Xdh (xanthine dehydrogenase)
